# MP_ABSENT_ULNA

Organism: Mus musculus
Source: MSigDB 2026.2.Mm, Mammalian Phenotype Ontology

missing the medial and larger of the two bones of the forearm

Members (7):
- Lmx1b (LIM homeobox transcription factor 1 beta)
- Reck (reversion-inducing-cysteine-rich protein with kazal motifs)
- Tbx3 (T-box 3)
- Trp63 (transformation related protein 63)
- Fgf10 (fibroblast growth factor 10)
- Bmp5 (bone morphogenetic protein 5)
- Wnt7a (WNT family member 7A)

Exact source: MP:0004360
